# turning behavior

Organism: Danio rerio
Source: FishEnrichr library Phenotype GeneRIF Predicted zscore
Set type: genes predicted for the term from their co-expression with genes already linked to it

Genes (80):
ambra1b, appa, appb, atat1, axin2, bhlhe22, cacna1aa, camk2g1, ccdc136b, cdh2, chd5, chn1, clstn1, cntn1b, col4a5, col4a6, cplx2a, crhb, ctbp1, dag1, diras1a, dmxl2, dpysl3, dyrk1b, ebf3a,
en2a, eno2, epha4a, ephb4a, ewsr1a, fat1a, fgfr2, fras1, fus, gap43, gli1, gli2b, glra1, gsk3ba, igf2bp1, irx3a, islr2, kat6a, kidins220b, kif1b, lama1, lhx9, mab21l1, macf1a, mbpa,
ndrg4, nkx6-2, notch3, nr2e1, nr2f1a, nr2f2, ntrk3a, nxph1, pak1, pou3f2b, ptch2, ptprub, robo1, robo2, shox, six3a, six3b, slc1a2b, slc4a4a, slc6a5, smyhc1, snap25a, sox4a, sox5, sptan1,
tet3, tfap2a, tjp1a, vamp2, zbtb16a
